Organism: Schizosaccharomyces pombe
Source: Gene Ontology annotations
Aspect: molecular function
Evidence codes: IEA electronic annotation; ISO sequence orthology

Genes annotated directly (1):
- dph5: enables, IEA; ISO

GO term: diphthine methyl ester synthase activity
Catalysis of the reaction: 2-[(3S)-amino-3-carboxypropyl]-L-histidyl-[translation elongation factor 2] + 4 S-adenosyl-L-methionine = diphthine methyl ester-[translation elongation factor 2] + 3 H+ + 4 S-adenosyl-L-homocysteine.
Identifier: GO:0141133
Parent terms: is a protein methyltransferase activity; is a S-adenosylmethionine-dependent methyltransferase activity
